Organism: Arabidopsis thaliana
Source: Plant Cistrome DAP-seq (O'Malley et al. 2016)
Assay: DAP-seq on native, methylated leaf genomic DNA
Peaks: 2240
Target rule: peak summit from 1,000 bp upstream to 200 bp downstream of the gene start

Genes with a peak near their start (868):
UGT76E1, MKP1, AT1G10657, COBL5, AT4G15620, AT1G70949, AT2G30600, PAE1, LETM2, ATCHX5, AT1G27190, WOX13, AT1G22810, CYP96A12, AT5G43670, RHA1, AT2G08986, AT4G10910, AT1G76280, AT5G14470, AT3G15570, AT1G45243, AT1G68330, AT1G60760, AT3G29070,
AT2G01220, GLP5, bZIP, AT3G27480, AT5G22355, AT3G50880, AT2G14510, AT4G31615, AT3G17140, AT2G03370, AT3G45900, APM1, AT3G19900, CLC-A, AT5G12950, ILL6, AT4G03140, PLT2, NiaP, NAC020, FTM1, AT3G06270, ESE3, ASPGB1, SUVH5,
AT2G03280, AT2G44930, AT1G26970, AT4G22860, AT3G22240, APP1, XIJ, XLG1, AT1G45180, AT2G42955, NAC005, AT3G62260, ATSBT5.2, CAD1, PAP10, AT3G27320, BNQ2, AT2G18780, AT5G13360, AT5G17270, AT5G07340, CWLP, AT4G37090, AT5G20640, SPR1,
AT1G34570, FLS5, AT5G37360, AT3G25700, PTI1-4, IPT1, AGP25, AT5G06865, ALPHA-SNAP2, AT1G68820, AT5G11930, AT1G17030, ABCB15, AT4G09750, AT1G29830, CORI3, SUVR1, AT5G65590, AT3G52220, AT3G27845, AT3G10060, EXO70H2, AT3G11760, AT1G27180, GATB,
ATDOF4.2, AT5G58784, OASB, AT5G43390, GIP1, AT4G12405, AT1G07990, APRR2, AT5G44020, AT1G53860, AT1G32375, AT2G27228, APC2, AT1G08985, AT5G39895, TCH4, AT3G02280, OEP6, AT3G12915, NAD-ME1, AT2G38544, ALDH3H1, AT4G16980, AT5G56350, XRI1,
AT1G01320, AT4G32390, AT1G31270, AT4G37240, AT5G49110, RAV2, SAC9, Hop3, AT3G15300, AT1G31319, SPPL5, AT1G70250, AT5G03700, AT2G22820, RPL3P, AT5G07790, NOGC1, AT4G14276, AGT2, AT3G42830, DMS3, LAS1, iqd2, ARAD1, AT1G65120,
AT3G59240, AT1G48510, CYP94B3, CHR4, GMII, AT2G23690, HCF153, AT2G01023, AT4G33080, ABCG4, AT5G60670, AT5G60470, AT1G21800, AT2G02060, AT5G02910, AT4G27415, AT1G60680, AT2G35155, AT2G36916, AT5G02640, AT4G29610, BR6OX2, ABCB12, AT2G02750, AT5G01150,
AT1G11710, AT1G65830, AT1G51850, AT1G69990, AT1G06640, AT3G04860, LSM8, AT1G55680, PIL5, PBE1, AT1G60580, AT3G63020, KCO2, HSP60-2, scpl38, AT5G11870, AT2G16586, AT2G19270, HB18, RAP2.10, AOP3, AT3G60286, AT4G01170, AT3G17150, AT3G03460,
AT3G23020, AT5G45190, AT4G04460, NET3A, MYB1, ROPGAP3, AT4G21460, PPa1, AGL98, NRAMP1, AT1G65541, NRPD4, GC2, AT2G01210, AT1G31250, AT5G41460, AT1G31540, AT1G02770, AT1G20760, AT5G17760, AT4G01180, CRU3, AT3G16370, AT1G80831, DFO,
HB51, IAR4, AT4G01580, AT1G59880, AT2G18876, AT5G28060, AT3G27590, FEY, MAF5, AT4G32630, AT4G14270, CYCB1;5, AT2G35760, AT5G47610, CLV1, AT4G30990, AT1G49200, ATG13, AT4G22730, AT2G47670, AT2G19180, AT4G30130, AT3G46616, AT2G17630, AT2G41920,
AT3G54470, AT1G28710, AT4G18692, AT4G12540, AT3G24260, AT5G36960, AT1G21950, UGT76E11, UGT85A1, AT5G58830, KAC1, AT3G51350, AT2G41475, SQN, AT2G02835, MYB31, AT5G05090, AT2G25480, GA20OX3, BAM5, CER3, AT1G14490, AT1G01170, AT1G11770, AT5G41730,
AT5G41761, LHW, HMA3, ERF104, AT3G56200, GUS2, AT5G40140, RPL12-C, AT4G28380, AT1G44030, AT1G61105, EXO, AT3G58150, XTH33, AT1G71980, TRM9, TON1A, AT5G46920, AT4G16970, MYB96, RALFL26, IQD27, AT4G02800, AT2G19240, AT2G03810,
ACD6, ACS10, AT1G42980, AT2G24880, PRK4, AT1G80570, MES19, RPL27, UGT76D1, AT3G07570, AT5G57625, AT5G04380, AT5G18040, AT5G41675, CLPP4, HMG2, AT3G56220, AT4G22350, AT1G18773, UBC2, AT3G44370, AT2G45180, LBD4, AT1G34350, ABCF5,
GGT3, AT5G61310, AT3G19100, NADK3, AT4G12450, CSLA07, AT3G51540, RLP57, GOX3, OMR1, WRKY11, PHB1, AT5G06660, AT1G09480, AT4G33100, AT5G13620, AT2G24617, AT1G18770, AT3G32980, LBD42, AT1G20430, CYP71B4, AT1G62050, SNF4, AT5G52050,
CHR34, ABO3, AT1G33590, AT1G12423, AT2G02840, PEI1, AT3G17720, AT1G68185, AT5G24450, P4H5, EIL1, AT1G71866, AT4G29240, TAT7, AT5G53090, AT3G07510, AAP6, AT1G28750, AT4G29100, AT1G52310, AT5G41920, AT3G04500, SLAH4, ABCG31, CTL2,
AT1G77145, AT3G63210, AT2G28690, AT3G25640, AT3G03680, CYP71B9, AT5G03560, AT1G29530, AT1G49405, MAP70-1, AT3G51220, CHX11, AT3G48210, LBD14, AT5G55670, AT5G40540, AT1G16950, NAC049, AT5G07580, RbcX1, AT5G26050, CRSH, KNAT7, DOF4.4, AT4G08960,
MRB1, AT3G04000, RLP6, AT1G65490, AT5G18037, AT3G11470, AT4G24810, AT5G57730, AT2G45161, NAKR2, 4CL8, ELM1, AT2G23520, AT5G58980, CYP710A4, CYP51G1, AT5G65990, ENGase85B, CYP714A2, AT1G55205, NET4B, TMT1, ATH1, AT3G24480, AT1G17744,
AT1G31240, AT3G22220, AT1G14240, GA3OX1, SWEET7, AT1G72141, PAP7, AT4G05490, TBL32, AT3G46890, MYB21, AT2G02103, AT4G22360, AT5G11230, BBX27, HAM1, AT4G02410, U2.2, IREG2, OBP1, AT4G02400, AT5G58110, AT2G28870, AT4G29990, AT3G16070,
ALDH2B4, AT2G19146, BSMT1, AT2G35170, AT4G38070, AT5G06130, NTRB, AT5G49100, CHX12, NAC004, UGT84A4, ATMAP65-6, AT1G74330, AT4G31270, AT3G13040, AT3G19055, ATG18G, TRM11, AT3G13630, IM, AT4G04630, AT1G48170, SPO11-2, AT3G50340, SKP2B,
AT2G38180, AT1G68070, PID2, CYP93D1, AT3G43890, AT1G72090, AT5G51380, AT1G65484, AT3G46680, ADF5, AT3G62510, ckl4, NIK3, AT3G48030, LST8-2, AT2G03380, BB, BLH7, AT1G48280, GLR2.7, CYP77B1, EDA11, AT1G75370, AT4G08990, AT3G45940,
CDC6, AT1G61930, AT3G28216, MLO1, PHYD, NUDT18, AT4G16150, AT5G39370, AT5G17370, AT1G14500, MYB101, AT5G45540, CYCD3;1, ATG12A, LEA4-5, AT1G54385, AT5G35405, AT3G41979, AT3G28899, AT5G18910, AT1G02816, AT1G72080, AT5G55370, AT4G17790, AT3G51530,
ANT, AT5G37740, AT1G65780, AT1G47780, STS, ATIM, AT1G21960, AT1G30200, ACO2, AT5G25240, AT3G29560, AT4G33160, BZIP25, DECOY, AT5G22720, CYP71B2, AT3G59780, AT2G23700, HDG11, AT2G43660, AT4G14260, AT4G01020, PIN8, AT1G42440, AT1G12890,
STR18, AT4G15160, TUB8, AT5G62830, AT3G51720, PSD3, AT5G42010, AT3G11490, AT1G70900, AT1G70550, RST1, AT2G22280, ATPK7, AT5G05480, AT1G80530, AGP10, AT1G17360, MSP2, KTI1, BGLU47, AT3G46050, AT4G11400, AT3G28790, AT5G66580, FIB4,
AT4G31280, AT1G45170, RRTF1, AT5G47260, AT1G48530, XIG, NAC099, ACX2, UXS5, AT3G57640, FAP1, SUVH1, MAP70-5, AT-HF, SCPL15, PTR2, CIPK18, ALN, AT1G22830, AT2G29020, RPI2, AT5G01225, AT1G44050, CBF4, MES9,
AT3G05320, AT4G31290, AT5G52180, AT2G35859, AT5G41180, AT5G24870, AT2G19280, AT2G33550, AT3G62330, AT5G36260, AT4G09587, AT1G48540, AT5G38030, AT1G28240, SLP1, ETR2, AT5G21100, AT2G02570, AT2G44600, PIL1, AT4G14730, AT4G11170, AT1G56230, UGT71C1, AT1G57850,
AT2G43700, CNGC13, AT3G46540, AT5G66860, AT2G30830, AT1G60900, AT1G70505, AT2G21130, EDM2, AT3G47800, AT5G28824, AT5G27490, EMB1467, MSH5, D6PKL2, AT3G18410, AT4G03450, RABH1d, PES2, AIL7, AT5G20560, AT1G25510, AT1G03810, AT5G41630, FUS9,
SPP, AT2G38550, CXE12, CIPK9, AT1G09650, AT2G21188, AT2G33280, TRM12, AT1G67820, AT1G50280, AT4G01310, PGSIP3, AT2G01021, AT3G52561, AT4G16380, CPK29, RD26, NUDT2, EXO70B2, AT4G02620, AT1G77400, SDT, CAMS1, TGA6, AT2G34230,
AT1G12064, AT5G40690, AT1G25400, ATS3, PNP-A, AT5G27220, KLCR3, AT5G22794, AT3G28220, AT3G54625, AT4G28181, TPPE, AT3G20180, AT2G41620, OPT5, ERF10, UBQ7, AT5G58750, LBD41, AT2G28120, AT1G21530, AT1G50930, WRKY42, NTL9, bZIP7,
PG2, AT4G11230, AT4G37100, AT2G33400, AT1G69790, NTRA, AT3G14860, CPK26, AT2G18917, AT5G36280, AT2G01020, AT5G43560, RR18, AT5G01880, AT3G07750, WRKY27, OFP7, AT3G61920, AT4G22470, AT5G13430, AT1G70950, CSD3, AT4G35070, AT5G55570, AT4G10490,
GID1B, AT5G22730, AT2G43340, NET4A, AT5G37440, AT2G01720, IQD11, AT2G18670, AT2G19780, RAB8C, AT4G39900, AT4G16550, AT1G04684, AT5G66390, MIR166d, AT4G02630, LARP6c, HB6, NUDX25, AT1G29540, AT5G58840, RLP23, SEOR1, AT4G28180, AT5G53750,
EDA39, AT5G54830, FTSH8, TAG1, LOV1, AT5G39590, AT5G40945, AT1G31875, AT4G32920, AT5G52780, AT2G01050, AT3G21690, SSP5, FDM4, AT3G10320, PGL2, AT5G35735, HINT4, AT3G46690, ZIP10, AT2G37120, MRH6, AT3G08680, CYP709B1, AT5G37160,
MCM2, AT5G35120, AT1G53560, AT5G18920, SYP124, AT1G66290, AT4G13220, AT1G04700, AT1G01180, AT1G67340, AT5G10580, AT1G67520, RTNLB3, AT1G71015, SPHK2, MAKR4, AT1G71910, AT3G60210, AT5G47660, PTR3, AT1G47765, AT1G63480, AT3G41761, BRL1, PDLP1,
PRMT7, AT4G02370, ABCC4, KNAT3, AT1G51120, AT4G09560, AT5G04760, RGP1, AT3G52230, GATL4, AAT, GAMMA-ADAPTIN 1, AT1G36050, AMI1, SFR2, scpl14, AT1G77600, SOM, AT2G22050, SAP, SHM7, SOFL1, NAGS1, AT1G28740, PUX1,
AT5G12930, PPI1, AT5G28150, AT2G13450, AT1G63240, MYB59, PDE340, SCL3, AT1G28100, AT4G13970, DGK3, ARGAH2, AT2G06420, AT1G54730, AT2G29670, AT3G53235, AT1G05170, AT5G07410, UGT71C2, AT3G59110, AT3G48410, ATSDI1, AT1G74790, CID13, AT3G30200,
AT1G59885, AT4G03570, EDS5, CYP81K2, AT2G22440, AT1G29020, GALS3, NAC101, AT2G18420, TUA5, CRK3, AT3G18700, HB-3, AT3G58080, AT1G34470, AT2G24600, AT5G39365, ATX1

Regulon: SGR5 binding targets
Family: C2H2
Product: C2H2-like zinc finger protein
GEO sample: GSM1925251
